# mmu-miR-1930-5p

Organism: Mus musculus
Source: DIANA-TarBase v9

Targets supported by HITS-CLIP (5):
- Agfg1 (ArfGAP with FG repeats 1)
- Nfx1 (nuclear transcription factor, X-box binding 1)
- Lars2 (leucyl-tRNA synthetase, mitochondrial)
- Golph3 (golgi phosphoprotein 3)
- Men1 (multiple endocrine neoplasia 1)
